BATF (Homo sapiens): relations recorded in MSigDB transcription factor motif sets

BATF has its expression controlled by CBFA2T2; CBFA2T3; HMGA1; PAX2; RFX1; RUNX1; SP1; STAT5A; STAT5B; ZNF384.